FOXM1 (forkhead box M1)
Homo sapiens, ChIP-Atlas target genes

Method: ChIP-seq peaks within 1 kb of the transcription start site, averaged over public experiments; at most 1,000 genes are listed

Genes ranked by mean peak score (1000):
FZR1, NUCKS1, CCNB1, HP1BP3, CDK1, TRIM59, RNF26, CENPA, CDKN3, ARL6IP1, KPNA2, CCNA2, SACK1D, GPSM2, RAD21, KNSTRN, CENPF, CDC25B, TUBA1C, PLK1, UBE2C, KIF23, CKAP2L, CNTRL, ASXL1,
CCNF, HMGB2, PTTG1, NEURL1B, CKAP2, NEK2, KIF20A, BRD8, TPX2, HJURP, PRC1, MTRNR2L2, GTSE1, ATF7IP, DYNLL1, UBE2T, KIF2C, ECT2, MKI67, TROAP, UBE2S, MZT1, BORA, TUBB4B, NUF2,
ASPM, KCTD9, CDCA2, MTRNR2L8, SMAD3, CALM2, TOP2A, SKA2, PRR11, RACGAP1, H3C8, CKAP5, CCNB2, TTF2, RCCD1, KIF18B, PHF19, PARPBP, NUP37, MRPS18B, UBALD2, CDKN2D, LMNB1, KIF11, MXD3,
SUN2, COX8A, H2AX, SNIP1, INCENP, PIF1, FAM110A, METTL15, KIF18A, HSP90B1, LBR, KIFC1, SPRING1, RNFT2, CSTF1, AURKA, H2BC4, H2AC6, SEMA4B, SCLT1, C4orf33, EZH2, CEP192, SFPQ, CNIH4,
GBA1, GAS2L3, CDC20, H2BC17, ARHGAP11A-SCG5, ARHGAP11A, SMC4, IFT80, NDE1, WDR74, ZNF165, MAD2L1BP, GTPBP2, NAV2, CEP55, PPM1B, CDC25C, APOLD1, SGO2, POLDIP3, NCAPD2, MRPL51, H4C3, DRAP1, C11orf68,
HDGF, NDC80, METTL4, ESPL1, HYLS1, OIP5, NUSAP1, DHX8, HYAL2, H3C2, HASPIN, RBBP5, NPAS4, RGPD2, RGPD1, TMBIM6, NSFL1C, REEP4, CDK19, KIF15, KIAA1143, PDZD11, KIF4A, FBXO5, PAK4,
PGAP2, BIRC5, AURKB, GREB1, RUMY3, TIPE1, KIF14, NUDCD2, HMMR, DEPDC1, CIT, NCAPH, SRGAP2C, RUMY2, LSM5, SGO1, STX16, ANP32E, ATR, TGIF1, WEE1, SRGAP2, RUMY1, OSER1, PPP1R13L,
POLR1G, HHIPL1, CCDC85C, SRGAP2B, RUMY4, KMT5A, MDC1, DCLRE1C, TACO1, HNRNPA2B1, CBX3, ZNF785, TMPO, ZCCHC8, SIRT4, NDUFA2, IK, ZBED11, CCNG2, TICRR, MAD2L1, H4C12, H2AC11, NCAPG, H2BC11,
DLGAP5, SPAG5, FAM53C, STIL, SPATC1L, MIS18BP1, C21orf58, BUB1B, TTK, C2orf69, SMARCD2, JPT1, BUB1, DZIP3, CIP2A, TTI2, H4C8, SF3B3, COG4, PBK, PPP2R5C, SS18, SSBP1, UBXN11, MTFR2,
PIM1, ATAD2, CDIPT, CDKN2C, H4C15, H4C14, H4C11, SNX5, MGME1, ATXN7L2, SPC25, ZNF24, CDCA8, AIRIM, HSCB, CHEK2, DKC1, RGS3, PTGR3, NME1-NME2, NME1, TK1, RPS7, NEIL3, CENPE,
GRK6, TRIP4, ATL2, DARS2, CENPL, ARHGEF39, PIMREG, XKR7, RPS8, C12orf57, HTR5A, USP19, DEPDC1B, VANGL1, ZBTB5, IQSEC3, SCNM1, LYSMD1, TAF5, PCNT, DSTYK, FOS, SLC25A40, DBF4, TJP3,
ZNF668, ZNF646, MRPS23, MTRNR2L9, ANAPC5, KANSL3, CDK12, COX16, CKS2, COPS4, EIF3F, TXNIP, TBL1X, WDTC1, SUGP1, MAU2, RWDD1, SNX15, BTBD10, SMG8, BABAM1, SKA3, MRPL57, H2BC13, H2AC13,
KRR1, AP3S2, MTF2, GORASP2, LOC114841035, FKBP2, PIM3, BRIP1, HMGB1, GYPE, INO80C, SEPSECS, ATAD5, RFC3, FRA10AC1, CENPC, H2AZ2, HSPA13, E2F6, OPA1, YJU2, MED23, PEX3, ADAT2, RRM2,
PCBD2, ING5, ING3, REXO5, ERI2, USPL1, POLG, STK17B, ARF6, SEPHS1, GYPB, METTL13, RCAN1, HMGB3, ATAD3A, MDM2, PPIP5K2, GIN1, FAM227B, DTWD1, H4C5, VTA1, NMBR, ZNF850, MAZ,
SHC1, CKS1B, H4C2, GYPA, TPD52L1, BAZ2A, ELOC, RBSN, STK35, FOXN2, ARMC1, SLC33A1, CLTC, SLC7A11, MAP3K7CL, INTS12, GSTCD, CEP70, UCP2, PTRHD1, CENPO, SF3A3, RHEB, TIMM9, KIAA0586,
ZNF687, WDPCP, MDH1, RBM15, ANKRD13A, TAF13, CENPN, IFT56, IMMP1L, ELP4, MATCAP2, TUT1, PPP6R1, PUM3, MAFB, FAM111A, CCNL1, SLC25A24, CCNB3, NUP35, VPS29, RAD9B, EIF1AD, BANF1, ANLN,
G2E3, CELSR3, TFF1, POLR2J3, PAXBP1, PIH1D1, INTS5, APP, TTC9C, HNRNPUL2, TMEM242, TBC1D15, AKIRIN2, GCDH, COMMD2, NDUFS7, PAFAH2, SLC44A1, LSG1, DCLRE1B, AP4B1, NFIA, VIRMA, CCNC, LRCH4,
FBXO24, MARF1, COX7A2, GTF3C3, PDK2, KBTBD2, MTMR14, PDZK1, MRPL44, USP32, HBP1, SLC35E2A, TARDBP, SLC35B1, L1CAM, CCDC146, RPL22, LUC7L2, LOC112694756, EIF3B, EXPH5, PPP4R3B, WDR43, IPO11, SCAND3,
RPL12, LRSAM1, MRPS18C, HELQ, EIF2D, KATNA1, TCERG1, CDH18, ARHGAP19, JADE1, H3C15, H3C14, ZBTB45, ITGB3BP, EFCAB7, SMC3, DDX23, DCP1A, DYNLL2, RPS15A, PRDX1, RANGAP1, LOC100287896, LIPT2, RPL37,
SRRT, TRIM37, PSMD6, TRIB1, GABPB2, PSMD5, KMT2A, ERCC6L2, RNF187, PIK3R3, NOL11, POMZP3, RAB8A, WARS2, RFWD3, DUS3L, SEC22B, PCNA, SLC25A36, ZDHHC20, DYRK1A, DMAP1, LRPPRC, SSBP2, HEXIM1,
WDR36, MOB1B, NFE2L2, SAPCD2, VIM, H4C4, DPY19L4, U2SURP, FOXK2, SP2, HLCS, PRR14, ULK4, PCNX3, ZCCHC4, MARCHF7, MRPL3, MTMR6, H2BC12, H2AC12, CCNT1, ZC3HC1, FLCN, CDK5RAP1, YARS1,
ZNF609, MRPL40, HIRA, MRPL21, IGHMBP2, DDX18, TOMM70, LNP1, H1-10, PRPF40A, AFG2A, NUDT6, STX18, FUS, UTP18, MBTD1, GLRX5, TOP3B, PFDN4, ALG10B, CLPB, QRICH1, PRKDC, MCM4, LGALS1,
POC5, ESRP1, MNT, ARL6IP6, DCAF7, USP15, LAMP1, S100PBP, DENR, CASKIN2, PRKCI, LRRC37A3, SRSF5, ALG10, TEX14, RAD51C, RIF1, CTNNB1, IQCH, CDK5RAP2, AAGAB, TMEM245, FBXO8, CEP44, TOR1AIP1,
EPHA10, PBLD, HNRNPH3, CCDC59, SRSF1, INTS10, RPS3A, NUMA1, LRTOMT, ZNF451, UCHL5, RO60, TSFM, RFX1, HSD17B11, CEP63, ANAPC13, ILF3, NDUFS3, KBTBD4, PUS10, PEX13, TLNRD1, PLEKHM3, H2BC8,
H2AC8, TPRA1, UHRF1, SLC39A3, SF3B6, FAM228B, IER5, RPL10A, MSH5, DCAF10, DHX40, BNIP1, SPDL1, DNPEP, PDXDC1, HNRNPUL1, ATF7-NPFF, ATF7, SMG5, GHDC, E2F8, IFNAR1, CD59, H2BC15, H2AC15,
MYO9B, HAUS8, H1-2, UTP3, SREK1IP1, CWC27, WBP1, POC1B-GALNT4, RNF223, EXOSC6, RPN2, MROH8, OGA, AKAP11, ZC3H6, SALL4, CYB5B, CNOT1, MAP3K11, UBC, INAFM2, KATNB1, GINS3, TNPO2, TMEM209,
PTPN4, TBC1D19, RBM28, KIAA1586, IFT52, C19orf53, ZNF335, STAT1, KPNB1, UFD1, CDC45, AAR2, NUDT2, KIF24, CPLX2, MAN2A2, NSA2, GFM2, SRCAP, PAK1IP1, LOC730183, C6orf52, SLC35E2B, THAP10, LRRC49,
WDR11, GTF2H2C_2, DNM2, RPL5, GARS1, S100A2, C1QTNF6, ZNF391, MED7, DNAJC11, TSEN54, CCT8, KLHDC10, KIF22, MEMO1, PTGES3, MGRN1, MTRNR2L10, ZNF221, NCOA3, CCAR2, PAX6, AARS2, STT3B, TMEM9,
GLRA1, DIAPH3, GFM1, DDX41, MITD1, NDUFC2-KCTD14, NDUFC2, SAR1B, EFCAB14, ADGRL1, ATL3, LSR, MAPK14, PSMA1, TMEM41A, DRG2, BATF, EMC9, NUP214, CYCS, GSN, MRPS31, NDUFAF5, ESF1, PSRC1,
TATDN3, NSL1, ATF6, SAC3D1, PARK7, FANCD2, CFAP144, CFAP54, SNRPG, EFCAB11, GTF2H2C, MYL12A, SEC31A, ILF2, BNIP3L, ACSM3, USP30, DBP, TIGD5, MDM4, EEF1D, UBB, UQCC6, RBM17, RPLP0,
HSPE1-MOB4, HSPE1, HSPD1, DENND4A, PIP4P1, PNN, TDRD7, ZNFX1, RTEL1, TDP1, GALK2, VILL, SRSF2, MFSD11, IPO4, GRHL2, EFTUD2, DNAAF19, COPS7A, PMVK, ZMAT2, PPWD1, CENPK, RFFL, GTF2H2,
SUPT5H, RANBP2, BUB3, NAPA, KMT2D, RPL31, H2BC21, TMEM129, TACC3, C10orf88, RPS6, CEP295, RPS20, ODF2, LRATD2, GTF3C5, SELENOH, SLC24A1, INTS14, CUL3, CACTIN, RNF216, NFYC, BCAS3, ZBTB20,
PIAS1, NFE2, CCDC88A, GPR3, PCBP1, HSP90AB1, LSM8, PARP2, NLGN1, MTRF1L, MBTPS2, PNO1, ATG101, SACM1L, SUPT7L, SPRED2, SLC4A1AP, TIMM10, HCCS, LIMA1, SNRPE, CAPNS1, DNAJC25-GNG10, DNAJC25, PSMG2,
CEP76, SRSF7, PTDSS1, MTERF3, COPS7B, AURKAIP1, TIMM22, PDCL, PRIM2, MNAT1, ZMYND8, SETD1A, PXK, NUP205, BZW2, ANKMY2, WDR77, ATP5PB, YEATS4, SLC25A51, COPS2, CEP152, TMEM140, RPS12, TSN,
ZBTB4, POLR2A, POLR3B, ZMPSTE24, RAD54L2, PPP2R5B, PARL, TMEM248, NKAP, PSMB7, SF3B5, CBLL1, IREB2, SLX9, AP1G1, BMS1, USP13, RMND5A, KLHL12, GTF2H4, CDC73, ZBBX, RBM14-RBM4, RBM14, MAMSTR,
XPO6, PSMD3, RPL24, ZMYM1, SLC25A44, CSDE1, H2BC14, H2AC14, MRPS33, NR6A1, CCDC77, H4C9, EXD1, CHP1, HACL2, SCRT1, AGK, STAT3, NDUFAF1, GINS1, POR, AKR1B1, H2AC19, H2AC18, DDX39A,
KYAT1, DDIT4, WTAP, TRMT2A, SOD2, RANBP1, MRPL1, SRI, SLC3A2, WDR62, VEPH1, THAP8, THAP9, CD55, SASH1, DBF4B, TFPT, PRPF31, TEX2, EIF4A2, KLF6, ITGB2, CNOT10, CAPS2, RRP15,
RBM45, CFAP20, INTS4, PNPT1, BAG6, KDM1A, PPM1L, LDLR, FAF1, RPL27, KLHL20, DRC9, USP1, CLDN12, NOP14, HINT3, GRK4, RBPJ, PPP6R3, EEF1A1, CUL2, HDAC2, OXR1, PPP5D1P, CALM3,
MKRN2, RNF4, H2AC20, USP54, ITPRIP, SCAND1, JRK, GGA1, ARRDC4, FRG1, RRM1, CEP350, NEK10, INO80, HPCA, DDX1, TMEM167B, SNRPD1, ATP5MC2, AP4E1, NR1H3, ACP2, TRIQK, SPA17, SIAE,
SH3BP4, PPIL1, PCBP2, DNAJB2, CGGBP1, TET3, RAP2A, FZD1, MTIF2, EIF2B3, H2AC21, PPIL3, NIF3L1, RAB13, SMG7, BFSP1, RPL35A, RSRC1, MAP1LC3B2, NOP16, HIGD2A, AMOTL2, CCDC107, NBN, RPA2
